Relations of Homo sapiens ARL6IP5 in curated interaction databases, through Pathway Commons

ARL6IP5 interacts with ACKR2 (BioGRID) [PMID 33961781]; ACTR2 (BioGRID) [PMID 35271311]; ADIPOR2 (BioGRID) [PMID 35993436]; ARF6 (BioGRID) [PMID 34079125]; ARL6 (BioGRID) [PMID 10508919]; ARL6IP1 (BioGRID) [PMID 35271311]; ARPC1A (BioGRID) [PMID 35271311]; ARPC1B (BioGRID) [PMID 35271311]; ARPC2 (BioGRID) [PMID 35271311]; ATL2 (BioGRID) [PMID 33961781]; ATN1 (HPRD) [PMID 16713569]; ATP1B3 (IntAct/BioGRID) [PMID 26186194, 28514442, 33961781]; ATP2A1 (BioGRID) [PMID 34079125]; ATP2A3 (BioGRID) [PMID 33961781]; ATP4A (BioGRID) [PMID 17255364]; B3GAT1 (BioGRID) [PMID 34079125]; BCAP31 (BioGRID) [PMID 34079125]; C5AR1 (BioGRID) [PMID 33961781]; C5AR2 (IntAct/BioGRID) [PMID 28514442, 33961781]; CA9 (BioGRID) [PMID 28692057]; CCDC47 (BioGRID) [PMID 35271311]; CCR2 (IntAct/BioGRID) [PMID 28298427]; CCR5 (IntAct/HPRD) [PMID 15757671]; CDC34 (BioGRID) [PMID 29564676]; CDC42 (BioGRID) [PMID 31871319].
ARL6IP5 interacts with CFTR (IntAct) [PMID 36012204]; CIAO1 (BioGRID) [PMID 37689310]; CKAP4 (BioGRID) [PMID 34079125]; CLEC4E (BioGRID) [PMID 34709727]; CLN8 (BioGRID) [PMID 23142642]; CLPP (BioGRID) [PMID 32628020]; CMTM5 (BioGRID) [PMID 33961781]; CNR2 (IntAct/BioGRID) [PMID 31616248]; COPE (BioGRID) [PMID 35271311]; COPG2 (BioGRID) [PMID 35271311]; COPZ1 (BioGRID) [PMID 35271311]; CYB5R3 (BioGRID) [PMID 31536960]; DDX6 (BioGRID) [PMID 35271311]; DERL1 (IntAct/BioGRID) [PMID 22119785, 34079125]; DERL2 (IntAct/BioGRID) [PMID 22119785]; DMAP1 (BioGRID) [PMID 33961781]; DNAJC1 (BioGRID) [PMID 33957083]; DNAJC25 (BioGRID) [PMID 33957083]; EFNA4 (BioGRID) [PMID 33961781]; ELOVL5 (BioGRID) [PMID 34079125]; EMD (BioGRID) [PMID 34079125]; ERGIC1 (BioGRID) [PMID 34079125]; ERVK-6 (IntAct/BioGRID) [PMID 30021884]; ESR2 (BioGRID) [PMID 29509190]; ESYT1 (IntAct/BioGRID) [PMID 22119785].
ARL6IP5 interacts with EVI2A (IntAct/BioGRID) [PMID 26186194, 28514442]; FAM241A (BioGRID) [PMID 33961781]; FAM241B (BioGRID) [PMID 33961781]; FPR2 (IntAct/BioGRID) [PMID 28514442, 33961781]; GFI1B (HPRD) [PMID 16713569]; GJD3 (BioGRID) [PMID 34079125]; GP5 (BioGRID) [PMID 33961781]; GPR173 (BioGRID) [PMID 33961781]; GYPB (IntAct/BioGRID) [PMID 28514442, 33961781]; H2BC17 (BioGRID) [PMID 33961781]; HADHB (BioGRID) [PMID 31536960]; HDAC1 (IntAct/BioGRID) [PMID 30021884]; HNRNPK (IntAct/BioGRID) [PMID 30021884]; HRAS (IntAct) [PMID 30194290]; HSD17B11 (BioGRID) [PMID 34079125]; HSD17B2 (BioGRID) [PMID 33961781]; HSD3B7 (BioGRID) [PMID 34079125]; HTR3C (BioGRID) [PMID 26186194]; HTR3E (IntAct/BioGRID) [PMID 26186194, 28514442, 33961781]; ICAM2 (IntAct/BioGRID) [PMID 26186194, 28514442, 33961781]; IFITM3 (BioGRID) [PMID 33961781, 34709727]; ISG15 (IntAct) [PMID 26259872]; KCNK1 (BioGRID) [PMID 33961781]; KRAS (IntAct/BioGRID) [PMID 27229929, 30194290]; LAMP3 (BioGRID) [PMID 34079125].
ARL6IP5 interacts with LMNA (BioGRID) [PMID 32344865]; LMNB1 (BioGRID) [PMID 34079125]; LMNB2 (BioGRID) [PMID 35271311]; LNPK (BioGRID) [PMID 34079125]; LPAR1 (IntAct/BioGRID) [PMID 28514442]; LPAR2 (BioGRID) [PMID 33961781]; LPAR6 (IntAct/BioGRID) [PMID 26186194, 28514442]; LRRC59 (BioGRID) [PMID 34079125]; MAPT (IntAct) [PMID 35063084]; MARCKS (BioGRID) [PMID 34079125]; MAX (BIND/BioGRID) [PMID 12808131, 22939629]; MEIKIN (IntAct/BioGRID) [PMID 30021884]; MGST1 (BioGRID) [PMID 31536960]; MIEF1 (IntAct) [PMID 32296183]; MOG (BioGRID) [PMID 33961781]; MTHFS (HPRD) [PMID 10508919]; MYC (BIND) [PMID 12808131]; MYCBP2 (IntAct/BioGRID) [PMID 21653829]; NDUFA9 (IntAct/BioGRID) [PMID 30021884]; NOC4L (BioGRID) [PMID 22939629]; NOTCH1 (IntAct/BioGRID) [PMID 27229929]; NPDC1 (BioGRID) [PMID 26186194]; NRAS (IntAct/BioGRID) [PMID 30194290]; NUP35 (BioGRID) [PMID 32344865]; OTULINL (BioGRID) [PMID 31056421].
ARL6IP5 interacts with P2RY12 (IntAct/BioGRID) [PMID 26186194, 28514442]; PARP4 (BioGRID) [PMID 22939629]; PLEKHA4 (BioGRID) [PMID 31091453]; PLSCR1 (BioGRID) [PMID 33961781]; PPP2R1A (IntAct/BioGRID) [PMID 27173435]; PRAF2 (IntAct/BioGRID/HPRD) [PMID 15757671, 30021884]; PRRT1 (BioGRID) [PMID 33961781]; PTPN1 (BioGRID) [PMID 32877691]; RAB5C (BioGRID) [PMID 34079125]; RAB7A (BioGRID) [PMID 29360040, 34432599]; RAC1 (BioGRID) [PMID 31871319]; RAC2 (BioGRID) [PMID 31871319]; RAC3 (BioGRID) [PMID 31871319]; REEP5 (BioGRID) [PMID 33961781, 34079125]; RETREG3 (IntAct/BioGRID) [PMID 26186194, 28514442, 33961781]; RHBDD1 (BioGRID) [PMID 31177093]; RHOA (BioGRID) [PMID 31871319]; RHOB (BioGRID) [PMID 31871319]; RHOC (BioGRID) [PMID 31871319]; RHOD (BioGRID) [PMID 31871319]; RHOF (BioGRID) [PMID 31871319]; RHOH (BioGRID) [PMID 31871319]; RND2 (BioGRID) [PMID 31871319]; RNF185 (IntAct/BioGRID) [PMID 25416956, 29481911]; RNF4 (BioGRID) [PMID 29180619].
ARL6IP5 interacts with RPL5 (BioGRID) [PMID 22939629]; RPN1 (BioGRID) [PMID 34079125]; RPN2 (BioGRID) [PMID 34079125]; RTN1 (IntAct/BioGRID) [PMID 28514442]; RTN3 (BioGRID) [PMID 33961781]; RTN4 (IntAct/BioGRID) [PMID 26186194, 28514442, 33961781, 35271311]; S1PR2 (IntAct/BioGRID) [PMID 28514442, 33961781]; S1PR4 (BioGRID) [PMID 33961781]; SARAF (BioGRID) [PMID 33961781]; SCLT1 (IntAct/BioGRID) [PMID 26638075]; SDHA (IntAct/BioGRID) [PMID 29128334]; SEC61B (BioGRID) [PMID 32788342, 34079125]; SEC62 (BioGRID) [PMID 34079125]; SHTN1 (IntAct/BioGRID) [PMID 30021884]; SIGMAR1 (BioGRID) [PMID 33961781]; SLC16A11 (IntAct) [PMID 28666119]; SLC1A1 (BioGRID/HPRD) [PMID 11242046]; SLC22A9 (IntAct/BioGRID) [PMID 28514442]; SLC25A12 (BioGRID) [PMID 32877691]; SLC25A4 (BioGRID) [PMID 31536960]; SLC6A15 (IntAct/BioGRID) [PMID 28514442]; SLC6A5 (IntAct/BioGRID) [PMID 28514442]; SSR1 (BioGRID) [PMID 34079125]; ST7 (BioGRID) [PMID 29395067]; SYVN1 (BioGRID) [PMID 31056421].
ARL6IP5 interacts with TACR1 (IntAct/BioGRID) [PMID 28514442, 33961781]; TAF1 (BIND) [PMID 12808131]; TCTN2 (IntAct/BioGRID) [PMID 26638075]; TCTN3 (IntAct/BioGRID) [PMID 26638075]; TECTB (BioGRID) [PMID 33961781]; TEX101 (IntAct/BioGRID) [PMID 30097533]; TM4SF5 (BioGRID) [PMID 33961781]; TMEM128 (IntAct/BioGRID) [PMID 28514442]; TMEM170A (BioGRID) [PMID 33961781]; TMEM185A (BioGRID) [PMID 26186194]; TMEM216 (IntAct/BioGRID) [PMID 26638075]; TMEM41B (BioGRID) [PMID 30352685]; TMEM43 (BioGRID) [PMID 33961781]; TMPRSS11B (BioGRID) [PMID 33961781, 34709727]; TMPRSS2 (BioGRID) [PMID 34709727]; TMPRSS4 (BioGRID) [PMID 34709727]; TP53 (BioGRID) [PMID 32807901]; TRIM67 (BioGRID) [PMID 36215168]; TSPAN11 (IntAct/BioGRID) [PMID 28514442]; TSPAN15 (BioGRID) [PMID 33961781]; TSPAN2 (IntAct/BioGRID) [PMID 28514442, 33961781]; UBL4A (BioGRID) [PMID 23246001]; UPK1A (IntAct/BioGRID) [PMID 28514442]; USP9X (BioGRID) [PMID 22939629]; VDAC3 (BioGRID) [PMID 31536960].
ARL6IP5 interacts with VIPR1 (IntAct/BioGRID) [PMID 28514442, 33961781]; VIRMA (BioGRID) [PMID 29507755]; VKORC1 (BioGRID) [PMID 21103663]; XRCC1 (BioGRID) [PMID 19208635]; YWHAB (BioGRID) [PMID 35271311]; YWHAE (BioGRID) [PMID 35271311]; YWHAG (BioGRID) [PMID 35271311]; YWHAH (BioGRID) [PMID 35271311]; YWHAQ (BioGRID) [PMID 35271311]; YWHAZ (BioGRID) [PMID 35271311]; ZDHHC22 (BioGRID) [PMID 33961781]; ZRANB1 (BioGRID) [PMID 35944360].